HES7 (hes family bHLH transcription factor 7)
Homo sapiens, ChEA3, GTEx co-expression library

Content: the 300 genes whose expression follows the factor's most closely across GTEx samples

Co-expressed genes (300):
LINC02054 UNCX C20orf204 SHISA8 TFAP2E PLK5 TMEM178A PPFIA4 PTH2 FGF17 TMEM145 ADAM20P1 ZIC2 ZIC3 CRTAM LINC00304 CCNP CNPY1 ZNF286B KCNK9 MAST1 CACNA1A MDGA1 ALS2 BARHL1
EN2 TLX3 BARHL2 SRRM3 STRC ZNF738 SRRM4 PPEF2 ZIC5 SLC35F4 MCF2L TLE2 PKD1 PRANCR MYT1 PAX6 SMG1P7 KCNC1 ZNF30 PAXIP1 MICAL2 TNFRSF25 ZNF382 XKR7 UBAP1L
SPTBN4 ZNF519 PRR35 WAC ZNF461 PRRT2 NRXN2 GABRD SLC6A7 RAB26 USP45 RGS11 ZFYVE28 TMEM266 AKAIN1 TRIM3 SNORD3G ZIC4 MIF RBFOX3 MAPK8IP3 TIAM1 IGLON5 GRM4 GRIN2C
BRICD5 CERS5 YPEL4 GFY TRIM67 PRKCZ-AS1 TMEM132E DAB2IP SYNGR1 MTCL1 VAX2 KCTD2 MTBP CCDC175 RHBDL1 GALNT9 SCRT2 MIR124-1HG LINC01772 WFIKKN1 NEUROD2 SAMD10 OTX2 NPIPA2 MMP24
CDH22 SFI1 TMEM151B KLHL3 PLCG1 ENO2 NEUROD1 VSX1 MAB21L1 L1CAM CAMKK2 TRIM11 GPR137C ADAM22 GRM1 SKOR1 CACNG2 CHN2 LUC7L3 KCNAB3 LRRC74BNL ADAM11 SLC8A2 FAM131C CARMIL3
TMC2 GABRA6 SHF CLVS2 RIT2 CA10 CHD7 MTCL2 KIAA0513 ABCG4 SPIN3 NUDT17 GACAT2 SCN2A KCND2 CAMK4 POLB NPFFR1 ZBTB18 NPTX1 CROCCP3 ETV1 ANKLE1 CBLN1 KCTD6
FBXO44 LCN8 PCDHA8 ZNF549 SRGAP3 COL13A1 FSTL5 SH3GL2 UPF3B ACAP3 CFL1P1 PCDHGC4 CELSR3 PSPN NRXN3 CCNI2 SLC12A5 LINC02110 RPAP2 KCNT1 CKMT1B TUBB4A PISD DNAJC9 RAPGEF6
TRIM46 TRIM9 YEATS2 ZNF702P ZIC1 LINC02060 PURG MEGF11 PAK5 HPCAL1 VWC2 KCNA1 ELAVL3 HTR5A KCNJ3 ARHGEF7 FGF3 GOLGA7B CELF1 DIRAS2 GNG13 ZFP82 GRIK2 LZTS3 KHDC3L
STRCP1 NISCH CCR10 POLR3F IGSF21 CDH18 GPR83 PSIP1 RAB37 FOXD4 C20orf203 RAB15 ZNF337 WSCD2 MADD CDR2L STXBP1 NREP MICAL3 NPIPA1 KCND1 GRIPAP1 RASGRP1 HECTD4 ZNF547
PTK2B PLEKHA8 RTN4R MORN1 CPNE9 GPR162 TSPAN9 SLC35F3 LETM2 C1orf35 KCNK1 CRYGS TAS2R4 GRIA4 CDC7 ZNF521 LINC02693 STARD4-AS1 CDH15 DISP2 KRTAP5-AS1 OIP5-AS1 NKX6-3 EED LINC01619
PPIP5K1 SAMD14 CADM3 SEMA7A VPS53 SYT2 SKI RNF112 ANKRD13B PVALEF MCM3AP-AS1 ANK3 CLSTN3 CBLN3 SBK1 STXBP5L ZNF732 BICD1 SAFB2 RHEBL1 ANP32E SS18L1 SLC24A5 CCDC88B NEUROG2
SART3 INTS2 STX1B KLC2 H2AC25 PHEX-AS1 ANKS6 B4GALNT1 RASGEF1C ARVCF KMT2A NSD3 CLSTN1 GPAT4 CXXC5 ZNF484 RUNX1T1 CDH10 VN1R1 LINC01749 RUSC1 AMER3 FGF9 ZIK1 SLC22A31
